BATF (basic leucine zipper ATF-like transcription factor)
Homo sapiens, ChEA3 tissue library, lung

Content: genes co-expressed with the factor in samples of this tissue

Co-expressed genes (300):
CYTIP, PBX4, SYTL3, P2RY10, RHBDD2, ITPRIPL1, CCSER2, NSMCE3, CTLA4, SIAH2, RHOH, RASGRP1, NLRP6, PTGER4, ORAI1, RORA, SMAP2, CD5, STK17A, ICOS, BTG1, CD96, SNAI3, CDC42SE2, SKAP1,
PPP3CC, IL12RB2, FBXL14, PIK3IP1, PPP1R16B, RP11-61L23.2, FYN, FOXO1, PRDM1, LINC02694, HERPUD2, CREM, DEDD2, TSC22D3, TRAT1, UBC, AC125232.1, ITM2A, CD28, TRAV8-2, CD40LG, LRRC8C, CD6, CCR8, ADORA2A,
PITPNC1, TRAV8-4, ISG20, ARID5A, KCNA3, SH2D2A, PNRC1, DNAJB1, SLAMF1, IL2RG, ZFP36L2, ZNF831, LPAR2, LY9, ACAP1, TNFRSF1B, DEF6, GNA13, TOMM20P2, CXCR6, GFI1, CCNH, RP11-651P23.4, ELF1, SLC7A5P2,
GPR25, TRAJ40, TERF2IP, PHF1, ZNF394, DUSP2, STAT5A, GALM, RCAN3, GATA3, RP11-23J18.1, TAP1, ITK, S1PR4, TRBC1, FNBP1, CLEC2B, IKZF1, RP11-572P18.1, IL21R, SAP30, ZC3HAV1, DUSP10, PLEKHF1, ADA,
EVI2A, SP140, MPZL3, SARAF, TNFSF8, ARL4C, RAB39B, LEPROTL1, KLRB1, GYPC, LAG3, PRKCQ, NCR3, ITPKB, GPR171, TRAV4, LIME1, TRBC2, MTFP1, TRAJ28, MAP4K1, PRKCH, TRBV7-2, PIM1, KLHL28,
NELL2, ARHGDIB, SELPLG, NR3C1, CDC14A, RASSF5, SNX20, ID2, CD53, LCP1, RSBN1, RP11-75L1.2, INPP5D, MAT2B, GABPB1, PDCD1, TRAV2, PLCL2, RNF113A, LEF1, PTPN22, PTGES3P2, TIFA, SH2D1A, RGS1,
FGD3, LCK, PEBP1P3, CD7, SOCS1, RUNX3, RPS6P25, NFATC2, TBX21, RASAL3, SPSB3, UBE2D3, RP11-705C15.2, ARF6, CST7, TRAV8-3, RASSF1, LTA, ZNF410, TBC1D10A, JAKMIP1, TRGV7, PDCL3, RNF166, C9orf78,
GNG2, APOBEC3H, ALKBH5, CD48, MCUB, SLC25A38, LTB, CHST7, TRAJ11, CTC-412M14.5, IGFLR1, MGAT4A, DENND1C, MEI1, LPXN, SELENOK, HECA, AL513412.1, BMAL1, CYFIP2, RELB, DPRXP3, ALOX5AP, IL10RA, TRBV30,
CORO7, RAC2, FKBP11, CD3E, RP11-887P2.3, CD69, CAMK4, PSTPIP1, ANKRD37, ARHGEF3, SIK3, TRAJ21, CRTAM, CD247, TRGV10, EVI2B, CD200R1, HLA-H, KMT2E, NOD2, HLA-C, ATP5F1EP2, MATK, HLA-B, BORCS5,
IL2, SIT1, TRGC2, PTPN7, GUK1, C21orf91, STAT4, MYO1G, TANK, PPP2R5C, CXCR4, CNBP, LYSMD2, GIMAP7, EIF4EP2, RAB8B, RP11-383F6.1, TBCC, IL27RA, RBPJ, SUPV3L1, TRBV20-1, CCR6, IPCEF1, IFITM1,
RGS14, FAM107B, RAB33A, NPM1P26, TNFSF14, HLA-A, GPR18, TRAV9-2, CDR2, STAT5B, AIP, UQCRFS1P1, IRF4, IL9R, APBB1IP, ICAM3, GPR183, KLRC3, EOMES, CD52, FGFR1OP2, TRBV7-9, GBP2, SLA, HNRNPLL,
MED30, PTPRC, ARHGAP25, CD2, ITGB7, ZFYVE28, TNIP2, PAXX, CBLB, TRBV18, TRBV6-1, FTH1P22, CRLF3, PDE4A, TRAJ38, TRAJ52, TREX1, ZNF296, SS18L2, DDIT4, SPCS2P4, RCSD1, ERN1, RNASEK, RPS2P24
